# mir-329

Organism: Mus musculus
Source: miEAA, miRBase Family precursor

microRNAs (3):
- mmu-mir-495
- mmu-mir-329
- mmu-mir-543
